Organism: Homo sapiens
Source: DisGeNET, all sources
Class: Disease or Syndrome

Score 0.3 or more (4):
- MEGF10 (multiple EGF like domains 10)
- TSEN34 (tRNA splicing endonuclease subunit 34)
- TSEN2 (tRNA splicing endonuclease subunit 2)
- TSEN54 (tRNA splicing endonuclease subunit 54)

Score 0.1 to 0.3 (318):
KIT, ATXN3, ATXN1, MATR3, AR, CACNA1A, PSEN1, ATXN2, ATXN8OS, SCN4A, PABPN1, DYSF, TP63, DNAJB6, TWNK, SLC52A2, PANK2, ACOX1, ACTA1, ACTB, ACTG2, ADAR, ADD3, ADH1C, SLC25A4,
APP, ASPA, RERE, ATP1A3, ATP7A, ATP7B, BRAF, SERPING1, CACNA1C, CAV1, SCARB2, CHAT, CHN1, CHRNA1, CHRND, CHRNE, CLCN1, CCR6, COL7A1, COL13A1, CRYAB, CCN2, CTNS, CYP27A1, TIMM8A,
DGUOK, DMPK, DYNC1H1, ATN1, TYMP, ECM1, EIF4G1, EPRS1, FMR1, FXN, FTL, FUS, GABRD, GBA1, GCH1, GFPT1, GJB1, GLUD2, GNAO1, GNAQ, GNS, GRIN2B, GRIN2D, GRM1, GUCY1A1,
H3-3A, HTT, HLA-B, HLA-DRB1, HPCA, HOXB1, HPRT1, IDH1, IDH2, IRF5, IRF6, ITGB4, KCNC3, KCND3, KIF5A, LAMA2, LAMB2, LBR, LIFR, LMNB1, MAPT, MCL1, MECP2, MID1, KMT2A,
MMP1, MPZ, MRE11, MSX1, MT-ATP6, MT-ND1, MT-ND2, MT-ND3, MT-ND4, MT-ND5, MT-ND6, MT-TK, MT-TL1, MT-TV, MT-TW, MYH7, MYH8, MYO9A, NDUFA6, NEB, NDUFA9, NDUFB8, NDUFS1, NDUFS2, NDUFS3,
NEK1, NEUROD2, NF1, NPC1, NR4A2, OPA1, PCNA, PDGFRA, PFN1, PIGA, PLEC, PLP1, EXOSC9, POLG, PRKCG, MAP2K2, PRNP, PRPS1, PSAP, PTCH1, PTS, NECTIN1, QDPR, REV3L, RYR1,
ATXN7, SCN3A, SCN8A, SDHA, SDHB, SDHC, SDHD, SKI, SLC6A9, SLC18A3, SLC25A1, SNAP25, SNCA, SON, SOX4, SPG7, SURF1, VAMP1, TBCD, TBP, TK2, TOP3A, TPM2, TPM3, UBTF,
VARS1, VCP, WFS1, XRCC1, SMC1A, COLQ, PLA2G6, CNTNAP1, KCNAB2, PRKRA, PDE8B, SYNJ1, SQSTM1, CACNA1G, PIGQ, TRIP4, PLAA, NRXN1, PEX16, CYP7B1, MED17, MYOT, SNCAIP, SEMA3E, KMT2B,
SCO2, DNM1L, HUWE1, OPTN, STUB1, IKZF1, KLHL41, TUBB4A, SLC9A6, NOP56, NPC2, AFG3L2, POLR3A, ERLIN2, POLG2, PUF60, DKK1, SETX, SPART, PLXND1, VPS13A, DDHD2, AGTPBP1, DNAJC13, SPECC1L,
ATP13A2, TARDBP, MACF1, KAT6B, PIK3R5, PIGN, NUP62, FBXO7, ATXN10, NDUFAF3, PNKD, CHMP2B, SETBP1, CNTNAP2, GIGYF2, TOR1AIP1, FBXL4, SACS, TBK1, ANKRD11, GMPPA, LRP12, UBQLN2, RRM2B, GEMIN4,
ASCC1, YARS2, MECR, TRAPPC12, COQ4, RLIM, KCNK9, SPG21, MAGEL2, PDP1, GDAP2, NCAPG2, FERMT1, CHD7, VAC14, POLR3B, VPS35, TBC1D23, VPS11, KLHL7, LMOD3, MFF, SELENON, MYORG, ARID1B,
ALS2, GBA2, SLC5A7, PRDM16, IRF2BPL, REEP1, FA2H, CDC73, CARS2, RHBDF2, SLC25A22, PYROXD1, KIAA0319L, SPG11, FLAD1, SLC19A3, C19orf12, TUBB6, LINGO1, REPS1, NDUFAF2, MGME1, SLC52A3, LRRK2, SYT2,
KLHL40, HGSNAT, TTBK2, CARMIL2, SIK1, KCTD7, ARX, C9orf72, RNASEH1, EBF3, SYT14, KANSL1, CAVIN1, KY, AGRN, MYMK, CHCHD10, ATXN8

Score below 0.1, mostly text-mined (67):
- SOD1 (superoxide dismutase 1)
- ALB (albumin)
- BDNF (brain derived neurotrophic factor)
- CRP (C-reactive protein)
- TAC1 (tachykinin precursor 1)
- MORC3 (MORC family CW-type zinc finger 3)
- ATP12A (ATPase H+/K+ transporting non-gastric alpha2 subunit)
- ATP4A (ATPase H+/K+ transporting subunit alpha)
- BMP2 (bone morphogenetic protein 2)
- IGFALS (insulin like growth factor binding protein acid labile subunit)
- NPNT (nephronectin)
- COPD (Pulmonary disease, chronic obstructive, severe early-onset)
- ACR (acrosin)
- APOE (apolipoprotein E)
- ARSA (arylsulfatase A)
- CA3 (carbonic anhydrase 3)
- CRYGD (crystallin gamma D)
- CSF2 (colony stimulating factor 2)
- CTBS (chitobiase)
- ECI1 (enoyl-CoA delta isomerase 1)
- DMD (dystrophin)
- DPP4 (dipeptidyl peptidase 4)
- EGF (epidermal growth factor)
- FUT3 (fucosyltransferase 3 (Lewis blood group))
- GCG (glucagon)
- GSS (glutathione synthetase)
- GSTP1 (glutathione S-transferase pi 1)
- IL5 (interleukin 5)
- KRAS (KRas proto-oncogene, GTPase)
- LAMC2 (laminin subunit gamma 2)
- LY6E (lymphocyte antigen 6 family member E)
- MMP8 (matrix metallopeptidase 8)
- NBN (nibrin)
- NT5E (5'-nucleotidase ecto)
- PAFAH1B1 (platelet activating factor acetylhydrolase 1b regulatory subunit 1)
- PAX9 (paired box 9)
- PNN (pinin, desmosome associated protein)
- PSMA7 (proteasome 20S subunit alpha 7)
- RAD51 (RAD51 recombinase)
- RPS20 (ribosomal protein S20)
- SGCA (sarcoglycan alpha)
- SLC10A1 (solute carrier family 10 member 1)
- SLN (sarcolipin)
- TRIM21 (tripartite motif containing 21)
- TPO (thyroid peroxidase)
- TRG-CCC1-1 (tRNA-Gly (anticodon CCC) 1-1)
- TRI-AAT9-1 (tRNA-Ile (anticodon AAT) 9-1)
- YWHAE (tyrosine 3-monooxygenase/tryptophan 5-monooxygenase activation protein epsilon)
- ZP3 (zona pellucida glycoprotein 3)
- EPX (eosinophil peroxidase)
- SRPX (sushi repeat containing protein X-linked)
- ELP1 (elongator acetyltransferase complex subunit 1)
- CDK13 (cyclin dependent kinase 13)
- PCYT1B (phosphate cytidylyltransferase 1B, choline)
- SAE1 (SUMO1 activating enzyme subunit 1)
- CCL26 (C-C motif chemokine ligand 26)
- KDELR2 (KDEL endoplasmic reticulum protein retention receptor 2)
- SF3B1 (splicing factor 3b subunit 1)
- TNFRSF13B (TNF receptor superfamily member 13B)
- PART1 (prostate androgen-regulated transcript 1)
- TET2 (tet methylcytosine dioxygenase 2)
- MRS2 (magnesium transporter MRS2)
- UCN2 (urocortin 2)
- OTULIN (OTU deubiquitinase with linear linkage specificity)
- ASXL1 (ASXL transcriptional regulator 1)
- IS1 (Adolescent idiopathic scoliosis)
- MALAT1 (metastasis associated lung adenocarcinoma transcript 1)

Disease: Deglutition Disorders
UMLS: C0011168
